Organism: Saccharomyces cerevisiae S288C
Source: Gene Ontology annotations
Aspect: biological process
Evidence codes: IBA biological aspect of ancestor; IDA direct assay; IEA electronic annotation; IMP mutant phenotype

Genes annotated directly (1):
- FAD1 (FMN adenylyltransferase): involved in, IDA PMID:7799934; IMP PMID:7799934; IBA; IEA

GO term: FAD biosynthetic process
The chemical reactions and pathways resulting in the formation of FAD, the oxidized form of flavin-adenine dinucleotide.
Identifier: GO:0006747
Synonyms: FAD anabolism; FAD biosynthesis; FAD formation; FAD synthesis; oxidized flavin adenine dinucleotide biosynthesis; oxidized flavin adenine dinucleotide biosynthetic process
Parent terms: is a FAD metabolic process; is a flavin adenine dinucleotide biosynthetic process
